Organism: Homo sapiens
Source: CellMarker 2.0
Tissue: Cerebrospinal fluid
Condition: normal

Marker genes (3):
- CD1C (CD1c molecule): experiment (PMID 34504491)
- CLEC10A (C-type lectin domain containing 10A): experiment (PMID 34504491)
- FCER1A (Fc epsilon receptor Ia): experiment (PMID 34504491)

Cell type: Dendritic cell, Cerebrospinal fluid
Cell Ontology: CL:0000451
Papers: The Role of Hemoglobin Subunit Delta in the Immunopathy of Multiple Sclerosis: Mitochondria Matters. Frontiers in immunology 2021 (PMID 34504491)
